GO term: lateral line system development
Species: Danio rerio
Database: Gene Ontology annotations
Description: The process whose specific outcome is the progression of the lateral line system over time, from its formation to the mature structure. The lateral line system is a network of sensory organs (neuromasts) and lateral line nerves located superficially on the skin or just under the skin in fluid-filled canals on the head and body of all fishes and most amphibians. The lateral line system develops from cranial ectodermal placodes situated between the eye and ear.
Identifier: GO:0048925
Parent terms: is a sensory system development
Child terms with annotated genes: mechanosensory lateral line system development (59); lateral line development (88); lateral line nerve development (10); anterior lateral line system development (10); posterior lateral line system development (58)
Aspect: biological process
Evidence codes: IMP mutant phenotype

Genes annotated directly (1):
- col17a1b (collagen, type XVII, alpha 1b): acts upstream of or within, IMP PMID:20670682

Further genes annotated to more specific terms (95):
- abcb6a (ATP binding cassette subfamily B member 6 (LAN blood group) a)
- abhd12 (abhydrolase domain containing 12, lysophospholipase)
- ackr3a (atypical chemokine receptor 3a)
- adarb1a (adenosine deaminase RNA specific B1a)
- adgrg1 (adhesion G protein-coupled receptor G1)
- anos1a (anosmin 1a)
- anos1b (anosmin 1b)
- apc (APC regulator of WNT signaling pathway)
- atoh1a (atonal bHLH transcription factor 1a)
- atp11a (ATPase phospholipid transporting 11A)
- atp2b1a (ATPase plasma membrane Ca2+ transporting 1a)
- atp6v0d1 (ATPase H+ transporting V0 subunit d1)
- cav1 (caveolin 1)
- cd9b (CD9 molecule b)
- cgnb (cingulin b)
- cib2 (calcium and integrin binding family member 2)
- dcdc2b (doublecortin domain containing 2B)
- dkk1a (dickkopf WNT signaling pathway inhibitor 1a)
- dock1 (dedicator of cytokinesis 1)
- egr2b (early growth response 2b)
- eif3ha (eukaryotic translation initiation factor 3, subunit H, a)
- epcam (epithelial cell adhesion molecule)
- erbb3b (erb-b2 receptor tyrosine kinase 3b)
- esr1 (estrogen receptor 1)
- ext2 (exostosin glycosyltransferase 2)
- f11r.1 (F11 receptor, tandem duplicate 1)
- fgf3 (fibroblast growth factor 3)
- fgfr1a (fibroblast growth factor receptor 1a)
- foxd3 (forkhead box D3)
- gmds (GDP-mannose 4,6-dehydratase)
- gnb1a (G protein subunit beta 1a)
- gpr156 (G protein-coupled receptor 156)
- gria2a (glutamate ionotropic receptor AMPA type subunit 2a)
- hcn1 (hyperpolarization activated cyclic nucleotide gated potassium channel 1)
- hdac3 (histone deacetylase 3)
- hmx2 (H6 family homeobox 2)
- hmx3a (H6 family homeobox 3a)
- hoxb8a (homeobox B8a)
- htt (huntingtin)
- insm1a (INSM transcriptional repressor 1a)
- irf7 (interferon regulatory factor 7)
- irx4a (iroquois homeobox 4a)
- itchb (itchy E3 ubiquitin protein ligase b)
- kif15 (kinesin family member 15)
- kif3b (kinesin family member 3B)
- kifbp (kinesin family binding protein)
- lbx2 (ladybird homeobox 2)
- lef1 (lymphoid enhancer binding factor 1)
- lhfpl5b (LHFPL tetraspan subfamily member 5b)
- llgl1 (LLGL scribble cell polarity complex component 1)
- llgl2 (LLGL scribble cell polarity complex component 2)
- lmln (leishmanolysin like peptidase)
- lpar2b (lysophosphatidic acid receptor 2b)
- lrp5 (low density lipoprotein receptor-related protein 5)
- mcoln1a (mucolipin TRP cation channel 1a)
- mcoln1b (mucolipin TRP cation channel 1b)
- mib1 (MIB E3 ubiquitin protein ligase 1)
- neurod1 (neuronal differentiation 1)
- neurog1 (neurogenin 1)
- nsfa (N-ethylmaleimide-sensitive factor a)
- ntrk2b (neurotrophic tyrosine kinase, receptor, type 2b)
- ocrl (OCRL inositol polyphosphate-5-phosphatase)
- otofb (otoferlin b)
- pcsk5a (proprotein convertase subtilisin/kexin type 5a)
- phf8 (PHD finger protein 8)
- pho (phoenix)
- prox1a (prospero homeobox 1a)
- rgs18 (regulator of G protein signaling 18)
- rspo3 (R-spondin 3)
- s1pr2 (sphingosine-1-phosphate receptor 2)
- sbf1 (SET binding factor 1)
- scrib (scribble planar cell polarity protein)
- shroom3 (shroom family member 3)
- shtn1 (shootin 1)
- shtn3 (shootin 3)
- slc12a5b (solute carrier family 12 member 5b)
- slc26a2 (solute carrier family 26 member 2)
- slc33a2 (solute carrier family 33 member 2)
- slc44a4 (solute carrier family 44 member 4)
- slc4a2b (solute carrier family 4 member 2b)
- smad5 (SMAD family member 5)
- smpx (small muscle protein X-linked)
- src (SRC proto-oncogene, non-receptor tyrosine kinase)
- stat3 (signal transducer and activator of transcription 3 (acute-phase response factor))
- tmc2a (transmembrane channel-like 2a)
- tmc2b (transmembrane channel-like 2b)
- tmem132e (transmembrane protein 132E)
- tnfrsf19 (tumor necrosis factor receptor superfamily, member 19)
- tomt (transmembrane O-methyltransferase)
- top2b (DNA topoisomerase II beta)
- trrap (transformation/transcription domain-associated protein)
- vangl2 (VANGL planar cell polarity protein 2)
- wnt5b (wingless-type MMTV integration site family, member 5b)
- yap1 (Yes1 associated transcriptional regulator)
- ybx1 (Y box binding protein 1)
